Gene set: MP_INCREASED_PRESACRAL_VERTEBRAE_NUMBER
Species: Mus musculus
Database: MSigDB 2026.2.Mm, Mammalian Phenotype Ontology
Description: greater number of the vertebrae anterior to the sacrum
Exact source: MP:0000464

Members (14):
Acvr2b, Dscc1, Fgfr1, Gdf11, Hoxa10, Hoxa11, Hoxd11, Jarid2, Myoz1, Npr3, Pcsk5, Rpl24, Rpl38, Zbtb16
